Disease: primary ciliary dyskinesia 14
Species: Drosophila melanogaster
Database: Alliance of Genome Resources disease annotations
Description: A primary ciliary dyskinesia that is characterized by autosomal recessive inheritance with inner dynein arm defect and axonemal disorganization, chronic upper and lower airway infections, and has material basis in homozygous or compound heterozygous mutation in the CCDC39 gene on chromosome 3q26.
Identifier: DOID:0110598
Synonyms: CILD14; primary ciliary dyskinesia 14, with or without situs inversus
Parent terms: is a primary ciliary dyskinesia
Evidence codes: IEA electronic annotation

Associated genes (1):
- Ccdc39 (Coiled-coil domain containing protein 39): implicated via orthology, IEA based on CCDC39 (Hsa), Ccdc39 (Mmu)
